pyrophosphatase activity
Caenorhabditis elegans, Gene Ontology annotations

Catalysis of the hydrolysis of a pyrophosphate bond (diphosphate bond) between two phosphate groups.

Identifier: GO:0016462
Parent terms: is a hydrolase activity, acting on acid anhydrides, in phosphorus-containing anhydrides
Child terms with annotated genes: inorganic diphosphate phosphatase activity (3); dinucleotide phosphatase activity (1); diphosphoinositol-polyphosphate diphosphatase activity (1); UDP-sugar diphosphatase activity (1); bis(5'-nucleosyl)-tetraphosphatase activity (1); coenzyme A diphosphatase activity (3); nucleoside diphosphate phosphatase activity (6); ribonucleoside triphosphate phosphatase activity (389); mRNA 5'-diphosphatase activity (10); 5-phosphoribosyl 1-pyrophosphate pyrophosphatase activity (1); nucleoside triphosphate diphosphatase activity (2); ADP-ribose diphosphatase activity (3); bis(5'-adenosyl)-triphosphatase activity (1); inorganic triphosphate phosphatase activity (1); RNA NAD-cap (NMN-forming) hydrolase activity (1); mRNA 5'-triphosphate monophosphatase activity (1); 5'-(N(7)-methyl 5'-triphosphoguanosine)-[mRNA] diphosphatase activity (2); 5'-(N(7)-methylguanosine 5'-triphospho)-[mRNA] hydrolase activity (1)
Aspect: molecular function
Further genes annotated only to more specific terms: 419
Evidence codes: IEA electronic annotation

Genes annotated directly (3):
- Y92H12BL.5 (diphosphoinositol-polyphosphate diphosphatase): enables, IEA
- mig-23 (Nucleoside-diphosphatase mig-23): enables, IEA
- ndx-9 (NAD(+) diphosphatase;NAD-capped RNA hydrolase ndx-9): enables, IEA
